Pseudotsuga menziesii: curated Gene Ontology annotations
Source: UniProt-GOA
Evidence codes: ISS sequence or structural similarity

cytoplasm (cellular component, GO:0005737)
- P85918 (5-methyltetrahydropteroyltriglutamate--homocysteine methyltransferase): located in, ISS
- P85947 (Isoflavone reductase homolog 1): located in, ISS
- P85905 (Translationally-controlled tumor protein homolog 2): located in, ISS
- P85940 (L-ascorbate peroxidase, cytosolic): located in, ISS
- P85950 (Isoflavone reductase homolog 2): located in, ISS

extracellular region (cellular component, GO:0005576)
- P85924 (Glucan 1,3-beta-glucosidase): located in, ISS

membrane (cellular component, GO:0016020)
- P85909 (Expansin-B1): located in, ISS

nucleus (cellular component, GO:0005634)
- P85945 (Histone H4): located in, ISS
- P85926 (Probable bZIP transcription factor): located in, ISS

5-methyltetrahydropteroyltriglutamate-homocysteine S-methyltransferase activity (molecular function, GO:0003871)
- P85918: enables, ISS

ATP hydrolysis activity (molecular function, GO:0016887)
- P85911 (Actin-1): enables, ISS

L-malate dehydrogenase (NAD+) activity (molecular function, GO:0030060)
- P85920 (Malate dehydrogenase): enables, ISS

L-serine O-acetyltransferase activity (molecular function, GO:0009001)
- P85931 (Probable serine acetyltransferase): enables, ISS

argininosuccinate synthase activity (molecular function, GO:0004055)
- P85910 (Argininosuccinate synthase, chloroplastic): enables, ISS

cinnamyl-alcohol dehydrogenase activity (molecular function, GO:0045551)
- P85916 (Probable cinnamyl alcohol dehydrogenase 2): enables, ISS
- P85913 (Probable cinnamyl alcohol dehydrogenase 1): enables, ISS

coniferyl-alcohol dehydrogenase activity (molecular function, GO:0050268)
- P85916: enables, ISS
- P85913: enables, ISS

glucan exo-1,3-beta-glucosidase activity (molecular function, GO:0004338)
- P85924: enables, ISS

phosphoglycerate kinase activity (molecular function, GO:0004618)
- P85949 (Phosphoglycerate kinase): enables, ISS
